Organism: Arabidopsis thaliana
Source: Gene Ontology annotations
Aspect: biological process
Evidence codes: IEA electronic annotation; IMP mutant phenotype

Genes annotated directly (4):
- AT1G16560 (Per1-like family protein): involved in, IEA
- AT3G27325 (hydrolases, acting on ester bond): acts upstream of or within, IMP PMID:34618080
- AT4G17910 (transferases, transferring acyl groups): involved in, IEA
- AT5G62130 (Per1-like family protein): involved in, IEA

Further genes annotated to more specific terms (19):
- ARV1 (ARV1 family protein)
- ARV2 (Arv1-like protein)
- AT1G11880 (transferases, transferring hexosyl groups)
- AT1G16040 (phosphatidylinositol-glycan biosynthesis class F-like protein)
- AT1G53710 (Calcineurin-like metallo-phosphoesterase superfamily protein)
- AT1G61280 (Phosphatidylinositol N-acetylglucosaminyltransferase, GPI19/PIG-P subunit)
- AT1G63110 (GPI transamidase subunit PIG-U)
- AT2G22530 (Alkaline-phosphatase-like family protein)
- AT2G48030 (DNAse I-like superfamily protein)
- AT3G01380 (sulfatase and phosphatidylinositolglycan class N domain-containing protein)
- AT3G21530 (DNAse I-like superfamily protein)
- AT3G57170 (N-acetylglucosaminyl transferase component family protein / Gpi1 family protein)
- AT4G35530 (phosphatidylinositolglycan-like protein)
- AT5G14850 (Alg9-like mannosyltransferase family)
- AT5G17250 (Alkaline-phosphatase-like family protein)
- AT5G46850 (phosphatidylinositol-glycan biosynthesis class X-like protein)
- PNT1 (mannosyltransferase family protein)
- SETH1 (phosphatidylinositolglycan synthase family protein)
- SETH2 (UDP-Glycosyltransferase superfamily protein)

GO term: GPI anchor metabolic process
The chemical reactions and pathways involving glycosylphosphatidylinositol anchors, molecular mechanisms for attaching membrane proteins to the lipid bilayer of cell membranes. Structurally they consist of a molecule of phosphatidylinositol to which is linked, via the C-6 hydroxyl of the inositol, a carbohydrate chain. This chain is in turn linked to the protein through an ethanolamine phosphate group, the amino group of which is in amide linkage with the C-terminal carboxyl of the protein chain, the phosphate group being esterified to the C-6 hydroxyl of the terminal mannose of the core carbohydrate chain.
Identifier: GO:0006505
Synonyms: glycosylphosphatidylinositol metabolic process; glycosylphosphatidylinositol metabolism; GPI anchor metabolism
Parent terms: is a glycerophospholipid metabolic process; is a glycolipid metabolic process
Child terms with annotated genes: GPI anchor biosynthetic process (22)
